# MAPK12 (mitogen-activated protein kinase 12)

Organism: Homo sapiens
Source: KEA3, HIPPIE library
Content: binding partners from HIPPIE

Interacting proteins (65):
CARD9, CCND1, CDC25C, CDC42, DDIT3, DLG1, DLG2, DLG3, DLG4, DUS1L, DUS2, DUS3L, DUS4L, DUSP10, DUSP22, DUSP5, DUSP6, DUSP7, DUSP9, EEF2K, ERBIN, GCH1, GRB2, GTF2I, HTRA2,
JUND, MAP2K3, MAP2K4, MAP2K6, MAPK1, MAPK12, MAPK13, MAPKAPK5, MAPT, MBP, MYLK3, NCF4, PARP11, PATJ, PDGFRL, PKM, PKN1, PPP2CB, PRP4K, PTPN3, PTPN4, PTPN5, PTPN7, PTPRR, RCSD1,
RGS3, RIPK2, ROBO1, SCRIB, SH3BP5, SHMT2, SIAH1, SNTA1, SNTB1, SRPK1, SRPK3, TAB1, TERF1, TRIM25, ZAP70
